# Intracranial Aneurysm

Organism: Homo sapiens
Source: Enrichr library PhenGenI Association 2021
Set type: genes mapped to variants associated with a trait
Resource: https://www.ncbi.nlm.nih.gov/gap/phegeni

Genes (19):
- SEC11B (SEC11 homolog B, signal peptidase complex subunit (pseudogene))
- ANKRD44 (ankyrin repeat domain 44)
- HDAC9 (histone deacetylase 9)
- BET1L (Bet1 golgi vesicular membrane trafficking protein like)
- RNU105C (RNA, U105C small nucleolar)
- BOLL (boule RNA binding protein)
- RPS4XP18 (ribosomal protein S4X pseudogene 18)
- POLR1F (RNA polymerase I subunit F)
- ANKRD44-IT1 (ANKRD44 intronic transcript 1)
- SOX17 (SRY-box transcription factor 17)
- RP1 (RP1 axonemal microtubule associated)
- CNNM2 (cyclin and CBS domain divalent metal cation transport mediator 2)
- FBN1 (fibrillin 1)
- UBE2CP2 (ubiquitin conjugating enzyme E2 C pseudogene 2)
- CDKN2B-AS1 (CDKN2B and CDKN2A antisense cis and trans regulatory RNA 1)
- STARD13 (StAR related lipid transfer domain containing 13)
- EDNRA (endothelin receptor type A)
- ALDH2 (aldehyde dehydrogenase 2 family member)
- FERD3L (Fer3 like bHLH transcription factor)
